asymmetric synapse
Bos taurus, Gene Ontology annotations

A type of synapse occurring between an axon and a dendritic spine or dendritic shaft. Asymmetric synapses, the most abundant synapse type in the central nervous system, involve axons that contain predominantly spherical vesicles and contain a thickened postsynaptic density. Most or all synapses of this type are excitatory.

Identifier: GO:0032279
Synonyms: Gray's type I synapse
Parent terms: is a neuron to neuron synapse
Child terms with annotated genes: postsynaptic density (199); asymmetric, glutamatergic, excitatory synapse (8)
Aspect: cellular component
Evidence codes: IEA electronic annotation

Genes annotated directly (1):
- GSG1L (GSG1 like): located in, IEA

Further genes annotated to more specific terms (203):
CLSTN3, SYN1, NETO2, ADCY8, GNG3, BSN, CABP1, DTNBP1, SEMA4B, PLXNA4, SLC8A3, GRIN2D, INSYN1, NOTCH1, GRIN2B, LIN7A, GPER1, GRIN3B, ABHD17A, SEMA4F, ATP7A, ADGRB1, SHISA8, MAPK8IP2, IQSEC3,
ELFN1, MIB1, RPLP0, HOMER3, DNM2, TRAPPC4, SCRIB, CAMK2N1, GRM5, CASP3, GRID2, KLHL17, SORCS2, ROBO2, PTEN, GRIN3A, DCC, FGF22, BCR, DNAJC6, CAMK2G, YWHAH, LRRC4B, SLC8A2, CACNA1C,
NCS1, INPP4A, FAM81A, CACNG7, MPDZ, EPS8, DMTN, GRIA3, SHISA9, PALM, OPCML, RPL38, NETO1, SRGAP2, GRM1, PLEKHA5, GOPC, DGCR8, MAP2, NEGR1, LRFN1, ABR, PLPPR4, LRRTM3, PPP1CA,
GRIN1, RTN4, CACNG3, CRIPT, ERBIN, SLITRK1, ASIC2, CACNG4, CSMD2, DAGLA, SORCS3, KCNH1, PDPK1, DAPK1, NGFR, PTPRO, ADCY1, LRFN4, RPS25, CAPZB, DLG2, VASP, SHISA6, ADD2, ABHD17B,
GRIN2C, SHANK3, CAMK2D, EGLN1, PAK2, RGS14, DLG5, CACNG5, PRR7, SH2D5, LRFN5, ELFN2, KCNT1, SHANK1, CAMK2A, EIF3A, SLITRK3, PRRT1, ARF1, CDK5R1, PTPRS, PLXNC1, LRFN2, MAP1A, CNKSR2,
SHANK2, SYNDIG1, LIN7B, VANGL2, NTM, CACNG8, RPL30, GRIK3, UBE3B, NPTN, PIP5K1C, CAMK2B, TSC2, PKP4, GSK3B, PRICKLE1, NTRK2, HOMER2, GRIN2A, ARHGEF9, SEMA4C, GPHN, PICK1, AKAP5, LRRC7,
SYN2, ALS2, GRIK5, DROSHA, ADGRB3, SLITRK5, IGSF21, MYO6, RGS7BP, SPTBN1, FABP5, LIN7C, ADD3, FYN, MAP1B, GRN, RGS9, MPP2, CALN1, BMPR2, PRKN, IGSF9B, ANKS1B, DLG4, CRHR1,
C1QL2, NEURL1, GRIK4, HOMER1, PPP1R9B, FBXO45, GRIA2, A0AAA9S9T4, TMEM108, DBNL, CRTAC1, CLSTN2, PTK2B, GAP43, USP50, RNF112, NECTIN3, ADAM10, DVL1, SYNGAP1, LRRC4C, EEF2K, TMEM240, ABHD17C, ARHGEF2,
PSD, SIGMAR1, CDK5
